Pseudovaginal perineoscrotal hypospadias
Homo sapiens, Enrichr library Rare Diseases AutoRIF ARCHS4 Predictions

Set type: genes associated with a disease
Resource: https://amp.pharm.mssm.edu/geneshot/

Genes (200):
EML4, TM4SF5, LIPC, HNF4A, RP11-844P9.2, C3, SEMA4G, SSUH2, QPRT, GCKR, C11orf97, RHBG, IGF2, ABCG8, APOC3, RP11-404G16.2, HPR, SLC28A1, VWCE, SEC16B, ACADSB, ENTPD5, CPN2, FGFR4, SAA4,
STAR, A1CF, PEG3, MBNL3, BAAT, TTL, F7, AC006116.14, PROS1, ACSS3, AMHR2, ORM2, FTCD, ABCC6P1, ERBB3, APOM, MST1P2, ADH6, RNASE4, NKD1, CFB, GSTA2, ACSM2A, C2orf72, ACSM2B,
CYP4F12, ASGR1, SLC39A14, KLB, UGT2B10, SERPINA3, ALB, REEP6, ITIH2, F2, COL27A1, IGFBP1, AHSG, RNF128, FGA, GLDC, F5, TGFBR3, APOC4-APOC2, NOTUM, AFP, ABCG5, SOAT2, DQX1, HRG,
C2, SEC23A, C5, SERPINA4, ETV4, CRYAA, CP, AGT, NR1H4, PLA2G12B, FGG, ISM2, TMEM26, ACOX2, SLC5A9, APOB, VIL1, CYP17A1, TF, FZD5, C4A, AGMAT, SERPINA1, SERPINF2, GATM,
PROC, FGL1, UNC93A, PAH, UGT2B7, SPG7, UGT2A3, HGD, GSTA1, SMLR1, ANG, SLC2A2, G6PC1, RP11-407N17.3, FABP1, PIPOX, SERPINA11, HNMT, HPN, C4B_2, A2M, ECI2, BPIFB2, ACSM5, FMO5,
TRIM15, UGT2B27P, FREM1, MATN3, AGFG2, RELN, CPN1, HPD, FGB, PRODH2, SNTB1, POR, IGSF1, MIA2, DHRS2, CYP2C18, CYP11A1, HYAL1, CIDEB, SLC22A31, RBP4, CFI, COG8, GJB1, GATA4,
SULT2A1, SERPINA5, CYP2A6, CFAP251, SLC17A9, VTN, PLAG1, SNX5, SERPINA7, SERPINF1, RAB17, CCDC183, MTTP, CPB2, PIGZ, NUBPL, ABCC6, RGN, F10, NR0B2, EHHADH, BHMT2, AMBP, APOH, SLC38A3,
SCARB1, EPO, F11, ITIH3, MAT1A, ARHGEF10, DRC7, SERPIND1, MST1L, SP5, RP11-903H12.5, ABCC2, ARSL, MST1, SELENOP, SLC13A5, DUSP9, PCSK6, INHA, SLC47A1, APOA2, ASGR2, CES1, HLF, MLXIPL
